# PMC6927459 F6

Organism: Homo sapiens
Source: Enrichr library PFOCR Pathways 2023
Set type: genes read from a pathway figure of a published paper
Resource: https://pfocr.wikipathways.org/

Genes (9):
- CXCR4 (C-X-C motif chemokine receptor 4)
- CDC42 (cell division cycle 42)
- CAT (catalase)
- SMO (smoothened, frizzled class receptor)
- BCL2 (BCL2 apoptosis regulator)
- MAK (male germ cell associated kinase)
- TSPAN8 (tetraspanin 8)
- PLP2 (proteolipid protein 2)
- SHH (sonic hedgehog signaling molecule)

Study: PMC6927459
